# Bicornuate uterus

Organism: Homo sapiens
Source: Human Phenotype Ontology gene annotations

The presence of a bicornuate uterus.

Genes with this phenotype in their diseases (53):
- FANCL (FA complementation group L): Fanconi anemia (ORPHA:84, occasional)
- MID1 (midline 1): Opitz GBBB syndrome (ORPHA:2745, very rare)
- FGFR3 (fibroblast growth factor receptor 3): Lacrimoauriculodentodigital syndrome (ORPHA:2363, very rare)
- RARB (retinoic acid receptor beta): microphthalmia, syndromic 12 (OMIM:615524, 2/2)
- FOXF1 (forkhead box F1): alveolar capillary dysplasia with misalignment of pulmonary veins (OMIM:265380, 2/37)
- FANCB (FA complementation group B): Fanconi anemia (ORPHA:84, occasional)
- ALG9 (ALG9 alpha-1,2-mannosyltransferase): ALG9-CDG (ORPHA:79328, occasional); Gillessen-Kaesbach-Nishimura syndrome (OMIM:263210, 3/3)
- ITGA8 (integrin subunit alpha 8): renal hypodysplasia/aplasia 1 (OMIM:191830)
- STRA6 (signaling receptor and transporter of retinol STRA6): microphthalmia, syndromic 9 (OMIM:601186)
- MNX1 (motor neuron and pancreas homeobox 1): Currarino triad (OMIM:176450); Currarino syndrome (ORPHA:1552, occasional)
- FRAS1 (Fraser extracellular matrix complex subunit 1): Fraser syndrome (ORPHA:2052, occasional); Fraser syndrome 1 (OMIM:219000, 1/2)
- FANCM (FA complementation group M): Fanconi anemia (ORPHA:84, occasional)
- HNF1B (HNF1 homeobox B): renal cysts and diabetes syndrome (OMIM:137920, 1/23); HNF1B-related autosomal dominant tubulointerstitial kidney disease (ORPHA:93111, occasional); Mayer-Rokitansky-Küster-Hauser syndrome type 2 (ORPHA:2578, very frequent)
- SLX4 (SLX4 structure-specific endonuclease subunit): Fanconi anemia (ORPHA:84, occasional)
- FANCD2 (FA complementation group D2): Fanconi anemia (ORPHA:84, occasional)
- LRP2 (LDL receptor related protein 2): Donnai-Barrow syndrome (OMIM:222448, occasional); Donnai-Barrow syndrome (ORPHA:2143, occasional)
- RAD51C (RAD51 paralog C): Fanconi anemia (ORPHA:84, occasional)
- BRIP1 (BRCA1 interacting DNA helicase 1): Fanconi anemia (ORPHA:84, occasional)
- PALB2 (partner and localizer of BRCA2): Fanconi anemia (ORPHA:84, occasional)
- UBE2T (ubiquitin conjugating enzyme E2 T): Fanconi anemia (ORPHA:84, occasional)
- RIPK4 (receptor interacting serine/threonine kinase 4): Bartsocas-Papas syndrome 1 (OMIM:263650, 1/1)
- DHCR7 (7-dehydrocholesterol reductase): Smith-Lemli-Opitz syndrome (OMIM:270400)
- FREM2 (FRAS1 related extracellular matrix 2): Fraser syndrome (ORPHA:2052, occasional)
- FGF10 (fibroblast growth factor 10): Lacrimoauriculodentodigital syndrome (ORPHA:2363, very rare)
- FANCC (FA complementation group C): Fanconi anemia (ORPHA:84, occasional)
- RAD51 (RAD51 recombinase): Fanconi anemia (ORPHA:84, occasional)
- LARS2 (leucyl-tRNA synthetase 2, mitochondrial): Perrault syndrome 4 (OMIM:615300, 1/11)
- ERCC4 (ERCC excision repair 4, endonuclease catalytic subunit): Fanconi anemia (ORPHA:84, occasional)
- SPECC1L (sperm antigen with calponin homology and coiled-coil domains 1 like): Teebi hypertelorism syndrome 1 (OMIM:145420, 1/2)
- SRY (sex determining region Y): 46,XX sex reversal 1 (OMIM:400045)
- TNXB (tenascin XB): Ehlers-Danlos syndrome due to tenascin-X deficiency (OMIM:606408)
- FANCI (FA complementation group I): Fanconi anemia (ORPHA:84, occasional)
- BRCA1 (BRCA1 DNA repair associated): Fanconi anemia (ORPHA:84, occasional)
- FANCG (FA complementation group G): Fanconi anemia (ORPHA:84, occasional)
- SETBP1 (SET binding protein 1): Schinzel-Giedion midface retraction syndrome (OMIM:269150)
- HOXA13 (homeobox A13): hand-foot-genital syndrome (OMIM:140000, 1/1); Hand-foot-genital syndrome (ORPHA:2438, very frequent)
- ESCO2 (establishment of sister chromatid cohesion N-acetyltransferase 2): Roberts-SC phocomelia syndrome (OMIM:268300)
- FANCE (FA complementation group E): Fanconi anemia (ORPHA:84, occasional)
- BRCA2 (BRCA2 DNA repair associated): Fanconi anemia (ORPHA:84, occasional)
- CCNQ (cyclin Q): syndactyly-telecanthus-anogenital and renal malformations syndrome (OMIM:300707, 3/7); Syndactyly-telecanthus-anogenital and renal malformations syndrome (ORPHA:140952, frequent)
- FAAP100 (FA core complex associated protein 100): Fanconi anemia (ORPHA:84, occasional)
- FANCF (FA complementation group F): Fanconi anemia (ORPHA:84, occasional)
- TBX3 (T-box transcription factor 3): ulnar-mammary syndrome (OMIM:181450, 1/3)
- XRCC2 (X-ray repair cross complementing 2): Fanconi anemia (ORPHA:84, occasional)
- FANCA (FA complementation group A): Fanconi anemia (ORPHA:84, occasional)
- MAD2L2 (mitotic arrest deficient 2 like 2): Fanconi anemia (ORPHA:84, occasional)
- WT1 (WT1 transcription factor): Meacham Winn Culler Syndrome (OMIM:608978, 2/13)
- GRIP1 (glutamate receptor interacting protein 1): Fraser syndrome (ORPHA:2052, occasional)
- PIGN (phosphatidylinositol glycan anchor biosynthesis class N): Fryns syndrome (ORPHA:2059, occasional)
- WNT4 (Wnt family member 4): Mayer-Rokitansky-Küster-Hauser syndrome type 2 (ORPHA:2578, very frequent)
- FGFR2 (fibroblast growth factor receptor 2): Lacrimoauriculodentodigital syndrome (ORPHA:2363, very rare)
- SF3B4 (splicing factor 3b subunit 4): Nager acrofacial dysostosis (OMIM:154400)
- RFWD3 (ring finger and WD repeat domain 3): Fanconi anemia (ORPHA:84, occasional)

Identifier: HP:0000813
Synonyms: Heart shaped uterus; Heart-shaped uterus; Uterus bicornis
Parent terms: is a Abnormal uterus morphology
